microRNA set: WDFY1
Species: Homo sapiens
Database: miEAA, NPInter mature

microRNAs (40):
hsa-miR-1-3p, hsa-miR-1178-3p, hsa-miR-122-3p, hsa-miR-124-3p, hsa-miR-126-3p, hsa-miR-1264, hsa-miR-141-3p, hsa-miR-155-3p, hsa-miR-206, hsa-miR-2355-5p, hsa-miR-302c-3p, hsa-miR-3133, hsa-miR-3143, hsa-miR-3146, hsa-miR-323a-3p, hsa-miR-326, hsa-miR-330-3p, hsa-miR-33a-3p, hsa-miR-369-3p, hsa-miR-373-3p, hsa-miR-4307, hsa-miR-4314, hsa-miR-4328, hsa-miR-450b-3p, hsa-miR-493-3p,
hsa-miR-494-3p, hsa-miR-520g-3p, hsa-miR-520h, hsa-miR-544a, hsa-miR-548d-3p, hsa-miR-587, hsa-miR-593-3p, hsa-miR-597-5p, hsa-miR-599, hsa-miR-613, hsa-miR-616-3p, hsa-miR-641, hsa-miR-655-3p, hsa-miR-767-3p, hsa-miR-770-5p
